# alveolar mucosa

Organism: Homo sapiens
Source: Harmonizome dataset TISSUES Text-mining Tissue Protein Expression Evidence Scores
Set type: tissue
Association: protein-tissue associations from automated text-mining of biomedical literature
Measurement: association by text-mining

The mucous membrane apical to the attached gingiva. (BRENDA Tissue and Enzyme Source Ontology, BTO_0004046)

Genes (34):
- KRT4 (keratin 4)
- FGG (fibrinogen gamma chain)
- ANKK1 (ankyrin repeat and kinase domain containing 1)
- KRT14 (keratin 14)
- ZNF185 (zinc finger protein 185 with LIM domain)
- MMP8 (matrix metallopeptidase 8)
- KRT13 (keratin 13)
- KRT3 (keratin 3)
- KRT5 (keratin 5)
- ACP3 (acid phosphatase 3)
- PRSS21 (serine protease 21)
- ACKR5 (atypical chemokine receptor 5)
- KRT10 (keratin 10)
- TNC (tenascin C)
- TFF3 (trefoil factor 3)
- ELN (elastin)
- NCOA1 (nuclear receptor coactivator 1)
- MMP12 (matrix metallopeptidase 12)
- AHSG (alpha 2-HS glycoprotein)
- GDF5 (growth differentiation factor 5)
- MCM8 (minichromosome maintenance 8 homologous recombination repair factor)
- KRT19 (keratin 19)
- GAP43 (growth associated protein 43)
- F8 (coagulation factor VIII)
- IL1A (interleukin 1 alpha)
- CD68 (CD68 molecule)
- ALK (ALK receptor tyrosine kinase)
- TP53 (tumor protein p53)
- MDM2 (MDM2 proto-oncogene)
- MMP9 (matrix metallopeptidase 9)
- KRT7 (keratin 7)
- TNFRSF11B (TNF receptor superfamily member 11b)
- CDK4 (cyclin dependent kinase 4)
- RUNX2 (RUNX family transcription factor 2)
